GO term: positive regulation of motile cilium assembly
Species: Xenopus laevis
Database: Gene Ontology annotations
Description: Any process that activates or increases the frequency, rate or extent of motile cilium assembly.
Identifier: GO:1905505
Parent terms: is a positive regulation of cilium assembly; is a regulation of motile cilium assembly
Regulates: positively regulates motile cilium assembly
Aspect: biological process
Evidence codes: ISS sequence or structural similarity

Genes annotated directly (1):
- zmynd10.L (zinc finger MYND-type containing 10 L homeolog): acts upstream of or within, ISS
